# VAX1 (ventral anterior homeobox 1)

Organism: Homo sapiens
Source: ChEA3 tissue library, all tissues
Content: genes co-expressed with the factor in samples of this tissue

Co-expressed genes (300):
ASS1P5, GCNT2P1, CICP19, RP11-747H7.1, ZNF562, MMP20, RP11-1148O4.1, CDC42EP3P1, RP11-420J11.1, OFD1P17, MAN1A2P1, RP4-738P11.4, TUBB8P1, PPP1R8P1, MARK2P8, VWC2, TMCC3, AWAT1, AC073135.8, CICP6, DUXAP1, CKBP1, GABRA6, RP11-298A10.1, RBM17P2,
SGCD, COX4I1P1, RP11-641C17.4, CEP78, CNGA1, AC005758.1, OPN5, RP11-487I5.4, CTD-2012B7.1, FBXO47, RPS4XP21, RP11-479F13.1, SPHK2, RPS15AP36, SLC26A5, RP1-102G20.4, RP11-478H16.1, CTD-3233P19.8, LGI1, AC007679.4, SSX6P, RP11-351O1.4, ACER2, RP11-206P5.2, ZNF969P,
RPS20P4, SDHDP6, AEN, OVOL3, R3HDM2P2, CYP4F22, TFAMP1, ENPP7P14, CTD-2353N24.1, B3GNT5, MTCYBP21, ZSCAN22, GDPD3, ZFYVE19, CTD-2372A4.1, SLCO5A1, RP11-345I18.4, GAL3ST2, PIWIL2, RP11-346J10.2, TMPRSS7, RP11-570L14.1, CCDC144A, CDC27, TVP23BP1,
CFAP263, TNN, TDRD5, IL5RA, RPS23P5, AC139085.2, ADAMTS20, RP11-166J22.1, NIM1K, SLC9A7P1, NANOGNB, CTD-2649C14.1, NEBL, RP11-141P6.1, CDC27P1, MRRF, PKMP4, ADCY10P1, MARVELD3, RP11-61L23.2, ZNF280C, VN1R7P, HTR5A, MYH16, YAP1,
C5orf63, RP11-1212A22.7, RP11-306K13.1, MGAT4D, SPATA45, FRRS1L, SMPD4P1, RP11-456N14.6, VIT, PPIAP32, CTD-2298J14.1, AP005901.1, NPIPB8, ZNF780A, LYLDT1, NR5A2, CCDC60, RPS2P45, ZNF821, LTO1, GRIK5, CDKL1, TAT, RP11-927P21.12, PLSCR5,
RP11-366M4.2, ZC3H12B, ZDHHC4P1, FMO1, ZNF627, RP1-232L22__B.1, PRR5-ARHGAP8, KLHL6, RP11-115M14.1, DAGLB, SNX31, SPATA12, GFRA3, RP11-235D19.4, NOPCHAP1, OXGR1, VTI1BP1, CMKLR2, SMAD4, HOXA11, CDC27P3, CPN1, KIAA1671, TMEM192, DRC7,
RBM27, MAP1LC3BP1, ALG11, ALG10, MTND5P19, RP11-573G6.2, AC073135.3, AC005251.3, CNTN6, CTD-3018O17.5, DAOA, ADAD1, NPIPB9, RP11-22C11.1, ADCY8, RP11-101B14.1, AC008592.3, RP11-147I3.1, ABCC6P2, HEATR4, SLC35G5, FBXO24, HSPE1P5, SHBG, SSX2B,
RPS3AP50, DHTKD1, GSDMA, VDAC2P2, IL17RD, ATP6V0A4, ASNSP1, CR1L, RP11-24B13.2, RBM17P3, RP11-241F15.1, ZNF890P, RHOJ, GDAP1, UBE2D3P2, FAM114A2, SPAG11A, WDR87, THSD1, C5orf67, MAML2, MBTD1, CEACAMP10, TCF7, FAM241A,
BMS1P1, SSX13P, PAIP1P1, METTL21EP, CNTLN, PAX7, C4orf51, KRT40, ELMOD3, TYW1B, PKD1L1, EFCAB3, TAFA4, DLK1, RP11-366M4.17, CDC42EP1, CCDC125, SOSTDC1, RPL7AP6, KLHL15, AC069368.3, MEGF11, TOMM20P2, SLC2A4, ME2,
NUDT6, AC138035.3, CNR1, SLC5A6, RNLS, CCDC157, RP11-455G16.1, SLC22A20P, PNLIPP1, MTRF1, CGB2, SPRY1, RPRD1A, ADRA1D, PPARGC1A, MSH4, TACR2, SUDS3, C1orf141, MACROH2A2, CTD-3088G3.8, CD99P1, BNIP3P39, PHB1P19, PKHD1,
C1QL2, RP11-307N16.6, CNGA4, ANKRD61, TMCO2, LRRC38, FAM185A, AC007906.1, NFAT5, HSPA4, MTCO3P21, MYO3B, DYNAP, TPH2, GALNT16, FOXG1, ST3GAL2, ENPP7P8, RPS19P3, BRPF3, XPNPEP3, RPS15AP38, IGHVII-28-2, CNTNAP3, RP1-274L7.4,
LOXHD1, ARHGAP44, ATP5F1AP10, SPSB4, CELF6, TMEM81, ROR1, PEAK3, RP11-407P18.1, DHX57, SIX3, CDH23, C22orf39, AKR1B15, GSC, TGM5, NOXRED1, RP1-7G5.5, ST6GALNAC5, BMS1P8, COL25A1, RP11-708L7.9, RP11-308D16.2, ACVR1B, CHEK2
